Asymptomatic Human Immunodeficiency Virus Infection
Homo sapiens, Harmonizome dataset DisGeNET Gene-Disease Associations

Link: https://www.disgenet.org/browser/0/1/0/C0343751
Set type: disease
Association: gene-disease associations curated from genetic association studies
Measurement: genetic association by data aggregation from genome-wide association and other genetic association studies

Genes (24):
- ADRM1 (ADRM1 26S proteasome ubiquitin receptor)
- CCL3L1 (C-C motif chemokine ligand 3 like 1)
- CCR5 (C-C motif chemokine receptor 5)
- CD34 (CD34 molecule)
- CD9 (CD9 molecule)
- CHP1 (calcineurin like EF-hand protein 1)
- CSF3 (colony stimulating factor 3)
- DNAI7 (dynein axonemal intermediate chain 7)
- FUT1 (fucosyltransferase 1 (H blood group))
- IL2 (interleukin 2)
- IL2RA (interleukin 2 receptor subunit alpha)
- ISG20 (interferon stimulated exonuclease gene 20)
- ITGAE (integrin subunit alpha E)
- ITIH4 (inter-alpha-trypsin inhibitor heavy chain 4)
- JPT1 (Jupiter microtubule associated homolog 1)
- KLK4 (kallikrein related peptidase 4)
- LAS1L (LAS1 like ribosome biogenesis factor)
- NRSN1 (neurensin 1)
- PAPPA (pappalysin 1)
- PDLIM7 (PDZ and LIM domain 7)
- S100B (S100 calcium binding protein B)
- SLAMF1 (signaling lymphocytic activation molecule family member 1)
- TMED2 (transmembrane p24 trafficking protein 2)
- TPPP (tubulin polymerization promoting protein)
